Organism: Homo sapiens
Source: MSigDB 2026.2.Hs, GO biological process

Members (15):
CACNA1B DOC2A DOC2B HYAL3 KCNB1 PPP3CA RPH3A RPH3AL SCAMP5 STX1A SYT1 SYT10 SYT4 SYT7 ZP3

Gene list: GOBP_POSITIVE_REGULATION_OF_CALCIUM_ION_DEPENDENT_EXOCYTOSIS
positive regulation of calcium ion-dependent exocytosis
Exact source: GO:0045956
